# glycerol-3-phosphate metabolic process

Organism: Aspergillus nidulans FGSC A4
Source: Gene Ontology annotations
Aspect: biological process
Evidence codes: IBA biological aspect of ancestor; IEA electronic annotation

The chemical reactions and pathways involving glycerol-3-phosphate, a phosphoric monoester of glycerol.

Genes annotated directly (5):
- ANIA_01396 (glycerol-3-phosphate dehydrogenase GUT2): involved in, IBA; IEA
- ANIA_05589 (protein gcnA): involved in, IEA
- ANIA_03916 (glycerol kinase): involved in, IEA
- ANIA_06792 (glycerol-3-phosphate dehydrogenase (NAD(+)) gfdB): involved in, IBA; IEA
- ANIA_00351 (glycerol-3-phosphate dehydrogenase (NAD(+)) gfdA): involved in, IBA; IEA

Identifier: GO:0006072
Synonyms: glycerol-3-phosphate metabolism
Parent terms: is a alditol phosphate metabolic process
Child terms with annotated genes: glycerol-3-phosphate biosynthetic process (2); glycerol-3-phosphate catabolic process (2)
